mitotic intra-S DNA damage checkpoint signaling
Schizosaccharomyces pombe, Gene Ontology annotations

A mitotic cell cycle checkpoint that slows DNA synthesis in response to DNA damage by the prevention of new origin firing and the stabilization of slow replication fork progression.

Identifier: GO:0031573
Synonyms: intra-S DNA damage checkpoint; mitotic intra-S DNA damage checkpoint; signal transduction involved in intra-S DNA damage checkpoint
Parent terms: is a mitotic DNA damage checkpoint signaling
Aspect: biological process
Evidence codes: IBA biological aspect of ancestor; IEA electronic annotation; IGI genetic interaction; IMP mutant phenotype; NAS non-traceable author statement

Genes annotated directly (20):
- rad17 (RFC-like checkpoint protein Rad17): involved in, IGI with cdc20 PMID:10683155; IMP PMID:12032307; IBA
- rad3 (ATR checkpoint kinase Rad3): involved in, IMP PMID:12032307; IMP PMID:1594599; IMP PMID:19037101
- cdc45 (DNA replication pre-initiation complex subunit Cdc45): involved in, IMP PMID:21099360
- rad9 (checkpoint clamp complex protein Rad9): involved in, IMP PMID:12032307; IBA
- hus1 (checkpoint clamp complex protein Hus1): involved in, IMP PMID:12032307; IBA
- sfr1 (DNA recombination mediator Sfr1): involved in, IMP PMID:19037101
- mrc1 (claspin): involved in, IMP PMID:19037101; IMP PMID:21099360
- rad1 (checkpoint clamp complex protein Rad1): involved in, IMP PMID:12032307; IMP PMID:1563349
- cdc2 (cyclin-dependent protein kinase Cdk1/Cdc2): involved in, IMP PMID:15297457
- cdc25 (protein tyrosine phosphatase Cdc25): involved in, IMP PMID:15297457
- mre11 (Mre11 nuclease): involved in, IMP PMID:12944482; IBA
- nbs1 (Mre11 complex BRCT domain subunit Nbs1): involved in, IMP PMID:12944482
- eme1 (Holliday junction resolvase subunit Eme1): involved in, IMP PMID:19037101; IBA
- cds1 (replication checkpoint kinase cds1): involved in, IMP PMID:12032307; IMP PMID:19037101; IMP PMID:22682245; IMP PMID:28806726; 1 more
- rqh1 (RecQ type DNA helicase Rqh1): involved in, IMP PMID:19037101; IEA
- dfp1 (Hsk1-Dfp1 kinase complex regulatory subunit Dfp1): involved in, NAS PMID:21099360
- hsk1 (Dbf4(Dfp1)-dependent protein kinase Hsk1): involved in, IMP PMID:21099360; NAS PMID:21099360
- mus81 (Holliday junction resolvase subunit Mus81): involved in, IMP PMID:19037101; IBA
- rad50 (DNA repair protein Rad50): involved in, IMP PMID:12944482
- rad26 (ATR checkpoint kinase regulatory subunit Rad26): involved in, IMP PMID:12032307

Complexes and other annotated entities (1):
- DBF4-dependent hsk1 kinase complex: involved in, NAS PMID:21099360
